Disease: Bronchomalacia
Species: Rattus norvegicus
Database: Rat Genome Database disease ontology annotations
Description: A congenital or acquired condition of underdeveloped or degeneration of CARTILAGE in the BRONCHI. This results in a floppy bronchial wall making patency difficult to maintain. It is characterized by wheezing and difficult breathing.
Identifier: DOID:9008965
Synonyms: bronchi chondromalacia; bronchi chondromalacias; bronchomalacias; chondromalacia of bronchi; Williams-Campbell syndrome
Parent terms: is a Tracheobronchomalacia
Child terms with annotated genes: CHITAYAT SYNDROME (1)
Evidence codes: ISO sequence orthology

Genes annotated directly (6):
- Chd4 (chromodomain helicase DNA binding protein 4): ISO from ClinVar PMID:25741868
- Ddx3x (DEAD-box helicase 3, X-linked): ISO from ClinVar PMID:25741868
- Eln (elastin): ISO from ClinVar PMID:28492532
- Lrp2 (LDL receptor related protein 2): ISO from ClinVar PMID:25741868
- Npr2 (natriuretic peptide receptor 2): ISO from ClinVar
- Obsl1 (obscurin like cytoskeletal adaptor 1): ISO from ClinVar PMID:25741868

Further genes annotated to more specific terms (1):
Erf
